GO term: alpha-1,4-N-acetylgalactosaminyltransferase activity
Species: Canis lupus familiaris
Database: Gene Ontology annotations
Description: Catalysis of the reaction: an N-acetyl-beta-D-galactosaminyl derivative + UDP-N-acetyl-alpha-D-galactosamine = an N-acetyl-alpha-D-galactosaminyl-(1->4)-N-acetyl-beta-D-galactosaminyl derivative + UDP + H+.
Identifier: GO:0035248
Synonyms: alpha-1,4-GalNAc transferase activity
Parent terms: is a acetylgalactosaminyltransferase activity
Aspect: molecular function
Evidence codes: IEA electronic annotation

Genes annotated directly (1):
- EXTL2 (exostosin like glycosyltransferase 2): enables, IEA
